Organism: Homo sapiens
Source: Enrichr library Transcription Factor PPIs
Set type: proteins that physically interact with the named protein or belong to its complex

Genes (86):
- PSMC5 (proteasome 26S subunit, ATPase 5)
- PSMC2 (proteasome 26S subunit, ATPase 2)
- CTDP1 (CTD phosphatase 1)
- NR1D2 (nuclear receptor subfamily 1 group D member 2)
- CIITA (class II major histocompatibility complex transactivator)
- SNAPC2 (small nuclear RNA activating complex polypeptide 2)
- IRF2 (interferon regulatory factor 2)
- ATF4 (activating transcription factor 4)
- POLR2E (RNA polymerase II, I and III subunit E)
- NR2F1 (nuclear receptor subfamily 2 group F member 1)
- RELA (RELA proto-oncogene, NF-kB subunit)
- ELN (elastin)
- TAF1 (TATA-box binding protein associated factor 1)
- TAF9 (TATA-box binding protein associated factor 9)
- REL (REL proto-oncogene, NF-kB subunit)
- SP1 (Sp1 transcription factor)
- MYC (MYC proto-oncogene, bHLH transcription factor)
- MECP2 (methyl-CpG binding protein 2)
- JAK3 (Janus kinase 3)
- TCEA1 (transcription elongation factor A1)
- TBPL1 (TATA-box binding protein like 1)
- KLF5 (KLF transcription factor 5)
- HSF1 (heat shock transcription factor 1)
- VDR (vitamin D receptor)
- VCAM1 (vascular cell adhesion molecule 1)
- POLR2J (RNA polymerase II subunit J)
- NOLC1 (nucleolar and coiled-body phosphoprotein 1)
- GTF2E1 (general transcription factor IIE subunit 1)
- REST (RE1 silencing transcription factor)
- FOXF2 (forkhead box F2)
- LSM4 (LSM4 homolog, U6 small nuclear RNA and mRNA degradation associated)
- PSMA3 (proteasome 20S subunit alpha 3)
- MED21 (mediator complex subunit 21)
- NCOA4 (nuclear receptor coactivator 4)
- SPATA24 (spermatogenesis associated 24)
- CREBBP (CREB binding lysine acetyltransferase)
- GTF2H4 (general transcription factor IIH subunit 4)
- NCOA1 (nuclear receptor coactivator 1)
- DHX9 (DExH-box helicase 9)
- MYH11 (myosin heavy chain 11)
- SAP25 (Sin3A associated protein 25)
- FOXP3 (forkhead box P3)
- CREB1 (cAMP responsive element binding protein 1)
- POLR2C (RNA polymerase II subunit C)
- GTF2F2 (general transcription factor IIF subunit 2)
- TCEA2 (transcription elongation factor A2)
- TBP (TATA-box binding protein)
- YWHAE (tyrosine 3-monooxygenase/tryptophan 5-monooxygenase activation protein epsilon)
- POU2F1 (POU class 2 homeobox 1)
- GTF2F1 (general transcription factor IIF subunit 1)
- THRA (thyroid hormone receptor alpha)
- CTBP1 (C-terminal binding protein 1)
- LSM5 (LSM5 homolog, U6 small nuclear RNA and mRNA degradation associated)
- HMGCL (3-hydroxy-3-methylglutaryl-CoA lyase)
- ESRRA (estrogen related receptor alpha)
- IKZF1 (IKAROS family zinc finger 1)
- PKP2 (plakophilin 2)
- MKX (mohawk homeobox)
- SLC22A2 (solute carrier family 22 member 2)
- DEPDC7 (DEP domain containing 7)
- ESR1 (estrogen receptor 1)
- POLR2A (RNA polymerase II subunit A)
- MCM2 (minichromosome maintenance complex component 2)
- JUN (Jun proto-oncogene, AP-1 transcription factor subunit)
- CEBPB (CCAAT enhancer binding protein beta)
- POU3F2 (POU class 3 homeobox 2)
- NXF1 (nuclear RNA export factor 1)
- POLR3A (RNA polymerase III subunit A)
- BCL3 (BCL3 transcription coactivator)
- IRF1 (interferon regulatory factor 1)
- UBC (ubiquitin C)
- RXRB (retinoid X receptor beta)
- NCOR1 (nuclear receptor corepressor 1)
- GPBP1 (GC-rich promoter binding protein 1)
- TRAM2 (translocation associated membrane protein 2)
- MYL12B (myosin light chain 12B)
- POLR2H (RNA polymerase II, I and III subunit H)
- GMNN (geminin DNA replication inhibitor)
- NCOA3 (nuclear receptor coactivator 3)
- SRA1 (steroid receptor RNA activator 1)
- EP300 (EP300 lysine acetyltransferase)
- SMURF1 (SMAD specific E3 ubiquitin protein ligase 1)
- NR5A1 (nuclear receptor subfamily 5 group A member 1)
- GTF2A1 (general transcription factor IIA subunit 1)
- TAF11 (TATA-box binding protein associated factor 11)
- TAT (tyrosine aminotransferase)

Set: GTF2B
